Set: MAZ
Species: Homo sapiens
Database: Enrichr library Transcription Factor PPIs
Set type: proteins that physically interact with the named protein or belong to its complex

Genes (9):
JUN, CSNK2A2, KEAP1, FOS, BPTF, MAPK3, CSNK2A1, DCC, ATM
